Organism: Saccharomyces cerevisiae S288C
Source: Saccharomyces Genome Database phenotype annotations

Genes whose perturbation gives this phenotype (1):
- BNA2 (dioxygenase BNA2): overexpression, classical genetics, >170-fold increase in kynurenine, a metabolite of the biosynthesis of NAD+ (BNA) pathway, in middle- PMID:32493904

Phenotype: chemical compound accumulation: increased (kynurenine)
Parent terms: is a chemical compound accumulation: increased
